GO term: potassium:proton antiporter activity
Species: Candida tropicalis MYA-3404
Database: Gene Ontology annotations
Description: Enables the transfer of a solute or solutes from one side of a membrane to the other according to the reaction: K+(in) + H+(out) = K+(out) + H+(in).
Identifier: GO:0015386
Synonyms: potassium:hydrogen antiporter activity
Parent terms: is a solute:potassium antiporter activity; is a metal cation:proton antiporter activity
Aspect: molecular function
Evidence codes: IEA electronic annotation

Genes annotated directly (1):
- CNH1 (Cnh1p): enables, IEA
